Organism: Saccharomyces cerevisiae S288C
Source: Gene Ontology annotations
Aspect: biological process
Evidence codes: IMP mutant phenotype

Genes annotated directly (1):
- ENB1 (Enb1p): involved in, IMP PMID:10831226

GO term: ferric-enterobactin import into cell
A process in which ferric-enterobactin, the iron-bound form of the siderophore enterobactin, is transported into the cell by specific cell surface receptors.
Identifier: GO:0015685
Parent terms: is a siderophore-iron import into cell
